Organism: Mus musculus
Source: Gene Ontology annotations
Aspect: biological process
Evidence codes: IBA biological aspect of ancestor; IDA direct assay; IEA electronic annotation; IMP mutant phenotype; ISA sequence alignment; ISO sequence orthology; ISS sequence or structural similarity; TAS traceable author statement

Genes annotated directly (26):
- Cntd1 (cyclin N-terminal domain containing 1): acts upstream of or within, IMP (occurs in spermatocyte) PMID:24891606 | involved in, IBA
- Cep63 (centrosomal protein 63): acts upstream of or within, IMP (occurs in spermatocyte) PMID:26158450
- Syce3 (synaptonemal complex central element protein 3): involved in, IMP PMID:21637789; IEA; IBA
- Mnd1 (meiotic nuclear divisions 1): involved in, IEA; IBA; ISO
- Sycp1 (synaptonemal complex protein 1): involved in, IMP PMID:15937223
- Rad51c (RAD51 paralog C): acts upstream of or within, IMP PMID:17312021 | involved in, IBA
- Trip13 (thyroid hormone receptor interactor 13): acts upstream of or within, IMP (occurs in spermatocyte) PMID:17696610 | involved in, IMP PMID:20711356; IBA
- Chtf18 (CTF18, chromosome transmission fidelity factor 18): acts upstream of or within, IMP (occurs in spermatocyte) PMID:23133398
- Rnf212b (ring finger protein 212B): involved in, IEA
- Tex11 (testis expressed gene 11): involved in, IMP PMID:18369460; IBA
- Psmc3ip (proteasome (prosome, macropain) 26S subunit, ATPase 3, interacting protein): involved in, IEA; ISO
- Shoc1 (shortage in chiasmata 1): involved in, IMP PMID:30272023
- Mlh1 (mutL homolog 1): acts upstream of or within, IMP PMID:10385520; IMP PMID:16307920; IMP PMID:8673133
- Brme1 (break repair meiotic recombinase recruitment factor 1): involved in, IDA PMID:32345962
- Uchl3 (ubiquitin carboxyl-terminal esterase L3 (ubiquitin thiolesterase)): involved in, ISS
- Ccnb1ip1 (cyclin B1 interacting protein 1): involved in, IMP PMID:24390283; IEA; IBA
- Top6bl (TOP6B like initiator of meiotic double strand breaks): involved in, IMP PMID:26917764; IBA
- Dmc1 (DNA meiotic recombinase 1): involved in, IDA PMID:17639081; IEA; ISS; IBA; 1 more
- Rad51 (RAD51 recombinase): involved in, IDA PMID:15834424; TAS PMID:8816780; IBA
- Spo11 (SPO11 initiator of meiotic double stranded breaks): acts upstream of or within, IMP PMID:16307920 | involved in, IMP PMID:11106738; IMP PMID:11106739; IMP PMID:39972125; IMP PMID:39972129; 3 more
- Ubr2 (ubiquitin protein ligase E3 component n-recognin 2): involved in, IMP PMID:28708824
- Meiob (meiosis specific with OB domains): involved in, IDA PMID:33166385
- Rnf212 (ring finger protein 212): involved in, IMP PMID:23396135; IMP PMID:24390283; IEA
- Tex19.1 (testis expressed gene 19.1): involved in, IMP PMID:28708824
- 1700028K03Rik (RIKEN cDNA 1700028K03 gene): involved in, IMP PMID:30746471; IBA
- Topbp1 (topoisomerase (DNA) II binding protein 1): acts upstream of or within, ISA PMID:14718568

Genes annotated directly: involved in, IBA (4):
- Msh4 (mutS homolog 4)
- Rad51d (RAD51 paralog D)
- Rad54b (RAD54 homolog B (S. cerevisiae))
- Rad54l (RAD54 like (S. cerevisiae))

Further genes annotated to more specific terms (34):
- 4930447C04Rik (RIKEN cDNA 4930447C04 gene)
- Ankle1 (ankyrin repeat and LEM domain containing 1)
- Ankrd31 (ankyrin repeat domain 31)
- Brca2 (breast cancer 2, early onset)
- Brip1 (BRCA1 interacting protein C-terminal helicase 1)
- Cenps (centromere protein S)
- Cenpx (centromere protein X)
- Eme1 (essential meiotic structure-specific endonuclease 1)
- Eme2 (essential meiotic structure-specific endonuclease subunit 2)
- Ercc4 (excision repair cross-complementing rodent repair deficiency, complementation group 4)
- Fancd2 (Fanconi anemia, complementation group D2)
- Fancm (Fanconi anemia, complementation group M)
- Fignl1 (fidgetin-like 1)
- Firrm (FIGNL1 interacting regulator of recombination and mitosis)
- Hfm1 (helicase for meiosis 1)
- Hsf2bp (heat shock transcription factor 2 binding protein)
- Majin (membrane anchored junction protein)
- Mcmdc2 (minichromosome maintenance domain containing 2)
- Morc2b (microrchidia 2B)
- Msh5 (mutS homolog 5)
- Mus81 (MUS81 structure-specific endonuclease subunit)
- Prdm9 (PR domain containing 9)
- Rmi1 (RecQ mediated genome instability 1)
- Slx4 (SLX4 structure-specific endonuclease subunit)
- Spidr (scaffolding protein involved in DNA repair)
- Swsap1 (SWIM type zinc finger 7 associated protein 1)
- Sycp3 (synaptonemal complex protein 3)
- Terb1 (telomere repeat binding bouquet formation protein 1)
- Terb2 (telomere repeat binding bouquet formation protein 2)
- Top2a (topoisomerase (DNA) II alpha)
- Top2b (topoisomerase (DNA) II beta)
- Ube2b (ubiquitin-conjugating enzyme E2B)
- Zcwpw1 (zinc finger, CW type with PWWP domain 1)
- Zswim7 (zinc finger SWIM-type containing 7)

GO term: reciprocal meiotic recombination
The cell cycle process in which double strand breaks are formed and repaired through a single or double Holliday junction intermediate. This results in the equal exchange of genetic material between non-sister chromatids in a pair of homologous chromosomes. These reciprocal recombinant products ensure the proper segregation of homologous chromosomes during meiosis I and create genetic diversity.
Identifier: GO:0007131
Synonyms: gene conversion with reciprocal crossover
Parent terms: is a reciprocal homologous recombination; is a meiotic cell cycle process; part of meiosis I
Child terms with annotated genes: meiotic joint molecule formation (1); resolution of meiotic recombination intermediates (17); meiotic DNA double-strand break processing involved in reciprocal meiotic recombination (2); meiotic strand invasion involved in reciprocal meiotic recombination (1); meiotic DNA double-strand break formation involved in reciprocal meiotic recombination (1); chiasma assembly (9); double-strand break repair involved in meiotic recombination (20)
